# DG_201, allen brain

Organism: Homo sapiens
Source: Human Reference Atlas ASCT+B tables
Organ: allen brain
References: Siletti, Kimberly et al. 2022. "Transcriptomic diversity of cell types across the adult human brain." bioRxiv. https://doi.org/10.1101/2022.10.12.511898; https://doi.org/10.1101/2022.10.12.511898

Gene markers (3):
- RP11-217C7.1
- SLC47A1 (solute carrier family 47 member 1)
- RP11-719N9.1

Located in: hippocampal gyrus (formation)
